FGFR1OP2 (Homo sapiens): relations recorded in curated interaction databases

FGFR1OP2 interacts with ABI1 (BioGRID) [PMID 33961781]; ABI2 (BioGRID) [PMID 33961781]; ALYREF (IntAct/BioGRID) [PMID 26496610]; AMD1 (BioGRID) [PMID 33961781]; BANP (BioGRID) [PMID 33961781]; CAMK2G (IntAct/BioGRID) [PMID 32707033]; CAV1 (IntAct/BioGRID) [PMID 26496610]; CAVIN3 (IntAct/BioGRID) [PMID 26496610]; CCHCR1 (BioGRID) [PMID 33961781]; CCT4 (IntAct/BioGRID) [PMID 26496610]; CCT8 (IntAct/BioGRID) [PMID 26496610]; CEP83 (IntAct/BioGRID) [PMID 26496610]; CHMP3 (BioGRID) [PMID 33961781]; CYFIP2 (BioGRID) [PMID 33961781]; DCUN1D5 (BioGRID) [PMID 33961781]; DDX1 (BioGRID) [PMID 22939629]; ELAVL1 (BioGRID) [PMID 19322201]; ELL (IntAct/BioGRID) [PMID 26496610]; EP300 (BioGRID) [PMID 30110629]; EPS8L2 (BioGRID) [PMID 33961781]; FBXO28 (BioGRID) [PMID 33961781]; FYN (BioGRID) [PMID 33961781]; GANC (IntAct/BioGRID) [PMID 26496610]; GIT2 (BioGRID) [PMID 33961781]; HAUS1 (IntAct/BioGRID) [PMID 25416956].
FGFR1OP2 interacts with ICE1 (IntAct/BioGRID) [PMID 26496610]; ICE2 (IntAct/BioGRID) [PMID 26496610]; ISCA2 (BioGRID) [PMID 33961781]; JADE2 (IntAct/BioGRID) [PMID 26496610]; KDM4B (BioGRID) [PMID 33961781]; LMNA (BioGRID) [PMID 33961781]; MAP4K4 (IntAct/BioGRID) [PMID 26496610, 32640226]; METTL15 (BioGRID) [PMID 33961781]; MINK1 (BioGRID) [PMID 32640226]; MOB4 (IntAct/BioGRID) [PMID 18782753, 19156129, 26496610, 37536630]; MRRF (BioGRID) [PMID 33961781]; MTCH1 (BioGRID) [PMID 22939629]; NAA25 (BioGRID) [PMID 33961781]; NCKAP1 (BioGRID) [PMID 33961781]; NDUFS1 (IntAct/BioGRID) [PMID 26496610]; NHSL2 (IntAct/BioGRID) [PMID 28514442, 33961781]; PBK (BioGRID) [PMID 33961781]; PDCD10 (IntAct/BioGRID) [PMID 18782753, 26496610, 28514442, 33961781]; PHB1 (IntAct/BioGRID) [PMID 26496610]; PHB2 (IntAct/BioGRID) [PMID 26496610]; PLCB3 (BioGRID) [PMID 33961781]; PLP1 (IntAct/BioGRID) [PMID 28514442]; POC1A (BioGRID) [PMID 22939629]; PPP2CA (IntAct/BioGRID) [PMID 19156129, 26496610, 28330616, 35271311]; PPP2CB (IntAct/BioGRID) [PMID 26186194, 26496610, 28514442, 33961781].
FGFR1OP2 interacts with PPP2R1A (IntAct/BioGRID) [PMID 19156129, 26496610, 28330616, 33961781]; PPP2R1B (IntAct/BioGRID) [PMID 26496610]; PRKAR2B (BioGRID) [PMID 33961781]; PSMC5 (IntAct/BioGRID) [PMID 28514442, 33961781]; RABEP2 (BioGRID) [PMID 33961781]; RASIP1 (IntAct/BioGRID) [PMID 26496610]; RASSF3 (IntAct/BioGRID) [PMID 24366813]; RGPD3 (BioGRID) [PMID 33961781]; RGPD5 (BioGRID) [PMID 33961781]; RGPD6 (BioGRID) [PMID 33961781]; RGPD8 (BioGRID) [PMID 33961781]; RMDN3 (BioGRID) [PMID 32877691]; SBDS (BioGRID) [PMID 33961781]; SIKE1 (IntAct/BioGRID) [PMID 18782753, 26496610, 33961781]; SLMAP (IntAct/BioGRID) [PMID 24255178, 24366813, 26496610, 33961781]; SP1 (BioGRID) [PMID 22266860]; STK24 (IntAct/BioGRID) [PMID 18782753, 23455922, 26496610, 32707033]; STK25 (IntAct/BioGRID) [PMID 18782753, 23455922, 32707033, 35271311]; STK26 (IntAct/BioGRID) [PMID 18782753, 26496610, 32707033, 35271311]; STK3 (IntAct/BioGRID) [PMID 24255178]; STK4 (IntAct/BioGRID) [PMID 24255178, 35271311]; STOM (BioGRID) [PMID 26496610]; STRIP1 (IntAct/BioGRID) [PMID 18782753, 26496610, 33961781]; STRIP2 (IntAct/BioGRID) [PMID 26496610, 33961781]; STRN (IntAct/BioGRID) [PMID 18782753, 24255178, 24366813, 26496610, 33961781].
FGFR1OP2 interacts with STRN3 (IntAct/BioGRID) [PMID 18782753, 24255178, 24366813, 26496610, 33961781, 35271311]; STRN4 (IntAct/BioGRID) [PMID 26496610, 33961781]; SURF4 (IntAct/BioGRID) [PMID 26496610]; SYNC (BioGRID) [PMID 33961781]; TCERG1 (BioGRID) [PMID 33961781]; TNFRSF1A (IntAct/BioGRID) [PMID 28514442, 33961781]; TNIK (IntAct/BioGRID) [PMID 32640226, 32707033]; TOX4 (BioGRID) [PMID 22939629]; TRAF3IP1 (IntAct) [PMID 17043677, 31413325]; TRAF3IP3 (IntAct/BioGRID) [PMID 18782753, 28514442, 33961781]; TRAF7 (BioGRID) [PMID 33961781]; UBASH3A (IntAct/BioGRID) [PMID 32296183, 35914814]; UQCC1 (BioGRID) [PMID 33961781]; VDAC1 (IntAct/BioGRID) [PMID 26496610]; WHAMMP3 (BioGRID) [PMID 33961781]; ZC2HC1C (IntAct/BioGRID) [PMID 32296183]; ZRANB1 (IntAct/BioGRID) [PMID 19615732, 33853758].